Organism: Homo sapiens
Source: Enrichr library GO Biological Process 2026
Set type: genes annotated to a Gene Ontology biological process
Resource: http://www.geneontology.org/

Genes (51):
B2M CCDC88B CCL2 CCR2 CD44 CD47 CYRIB ETS1 FBXO38 FCHO1 FUT7 HAS2 HLA-DMA HLA-DMB HLA-DOA HLA-DOB HLA-DPA1 HLA-DPB1 HLA-DQA1 HLA-DQA2 HLA-DQB1 HLA-DQB2 HLA-DRA HLA-DRB1 HLA-DRB3
HLA-DRB4 HLA-DRB5 HSPD1 IL6 IRAK1 ITGB2 KLHL22 LCK MDK NFAT5 NR4A3 NR5A2 PRKAA1 PRKCQ PYCARD RELA RHOA SIRPA SIRPB1 SIRPG SKAP1 THY1 TNF TNFSF11 TRAF6
YWHAG

Gene list: Positive Regulation of Leukocyte Cell-Cell Adhesion (GO:1903039)
